# regulation of mRNA polyadenylation (GO:1900363)

Organism: Homo sapiens
Source: miEAA, GO Annotations indirect mature

microRNAs (34):
hsa-let-7a-5p, hsa-let-7e-5p, hsa-miR-10a-3p, hsa-miR-1251-3p, hsa-miR-1303, hsa-miR-18a-3p, hsa-miR-192-5p, hsa-miR-193a-5p, hsa-miR-19b-3p, hsa-miR-215-5p, hsa-miR-24-3p, hsa-miR-26b-5p, hsa-miR-27a-3p, hsa-miR-27b-3p, hsa-miR-31-3p, hsa-miR-34a-5p, hsa-miR-3674, hsa-miR-431-5p, hsa-miR-4423-5p, hsa-miR-4732-5p, hsa-miR-4781-3p, hsa-miR-483-5p, hsa-miR-513a-5p, hsa-miR-532-5p, hsa-miR-570-3p,
hsa-miR-615-3p, hsa-miR-6501-5p, hsa-miR-655-5p, hsa-miR-6832-5p, hsa-miR-6866-5p, hsa-miR-7-1-3p, hsa-miR-7-2-3p, hsa-miR-744-3p, hsa-miR-877-5p
